Gene list: GOMF_ALPHA_GLUCOSIDASE_ACTIVITY
Species: Mus musculus
Database: MSigDB 2026.2.Mm, GO molecular function
Description: alpha-glucosidase activity
Exact source: GO:0090599

Members (7):
- Agl (amylo-1,6-glucosidase, 4-alpha-glucanotransferase)
- Gaa (glucosidase, alpha, acid)
- Ganab (alpha glucosidase 2 alpha neutral subunit)
- Ganc (glucosidase, alpha; neutral C)
- Mgam (maltase-glucoamylase)
- Mogs (mannosyl-oligosaccharide glucosidase)
- Sis (sucrase isomaltase)
